Organism: Mus musculus
Source: miEAA, miRPathDB GO Cellular component mature

microRNAs (5):
mmu-miR-151-5p mmu-miR-1936 mmu-miR-3074-2-3p mmu-miR-5110 mmu-miR-697

microRNA set: pyruvate dehydrogenase complex
